Srebf1 (sterol regulatory element binding transcription factor 1)
Mus musculus, UniBind robust binding sites

Method: ChIP-seq peaks with a well-placed motif match, within 1000 bases of a transcription start site; from most of the collection's experiments

Genes with a site, most supported first (2680):
Lypla1, Gm37988, Pcmtd1, Rrs1, Adhfe1, ENSMUSG00000079671, Gm37409, Lactb2, Xkr9, Gm28095, Mcm3, Ogfrl1, Lmbrd1, Ptp4a1, Gm37591, Imp4, Vma22, Ankrd23, Mrpl30, Mitd1, Gm16151, Gm16894, Tpp2, Nabp1, Ccdc150,
Coq10b, ENSMUSG00000103030, Aox1, ENSMUSG00000103215, Gm37121, Idh1, Pikfyve, Acadl, Cps1, Xrcc5, Tmbim1, Cnppd1, Retreg2, Abcb6, Dnpep, Gm38265, Gm28386, Mff, ENSMUSG00000097564, Cab39, Psmd1, Gm15370, Ugt1a5, Rab17, Ube2f,
Per2, Gm19085, Asb1, Dusp28, Capn10, Sned1, Hdlbp, Stk25, Gm28536, Ppip5k2, Pam, Gm23497, Gm29454, Dbi, 3110009E18Rik, Steap3, Insig2, Gm37174, Acmsd, Gm37109, Pfkfb2, Gm29427, ENSMUSG00000086706, Dyrk3, Rassf5,
Ikbke, Srgap2, Fam72a, Pm20d1, Rab29, Nucks1, Slc45a3, Gm28040, Golt1a, Kiss1, Zbed6, Zc3h11a, Gm1627, Btg2, Chi3l1, Elf3, Gm37799, Nr5a2, Nek7, Tpr, Odr4, Lamc1, Rgs16, Gm28286, Gm9530,
Sec16b, Gm37729, Fmo4, Fmo1, F5, Gm16548, Slc19a2, Sft2d2, Mpc2, Dcaf6, Creg1, Aldh9a1, Rxrg, Hsd17b7, 3110045C21Rik, Uap1, Gm37748, Atf6, ENSMUSG00000053925, Apoa2, Ppox, F11r, ENSMUSG00000088813, Crp, Grem2,
Kmo, Gm37106, ENSMUSG00000099303, Drc8, Smyd3, Tfb2m, Cnst, Ahctf1, Psen2, Sde2, Ephx1, Gm37542, Mtarc2, Rab3gap2, Gm37650, A330023F24Rik, Gm37027, Mir29c, Cd46, Cnksr3, Pcmt1, Sash1, ENSMUSG00000112146, Fuca2, Aig1,
Heca, Ccdc28a, ENSMUSG00000096977, ENSMUSG00000112405, Gm48386, E030030I06Rik, Echdc1, ENSMUSG00000110830, Rnf217, Tspyl1, Mfsd4b3-ps, Slc60a2a, Cdk19, ENSMUSG00000038491, Ddo, Zbtb24, ENSMUSG00000090708, Cep57l1, Sesn1, Foxo3, Afg1l, Mcm9, Micu1, Pcbd1, Gm48086,
Supv3l1, 4930507D05Rik, Vps26a, Mypn, Nrbf2, Arid5b, Cabcoco1, Rhobtb1, A930033H14Rik, Cisd1, Upb1, ENSMUSG00000112789, Ddt, Gstt3, Gm20441, Gstt2, Derl3, Chchd10, Lss, Ftcd, Gm10787, ENSMUSG00000112773, Slx9, Sumo3, Cstb,
Hacl2, Tpgs1, Tmem259, Stk11, Atp5f1d, Fam174c, Gamt, Dazap1, Pcsk4, Reep6, Gm15124, Gm15123, Mbd3, Atp8b3, Klf16, Adat3, Scamp4, Csnk1g2, Mknk2, Mob3a, Izumo4, Ap3d1, Timm13, Sgta, Zfr2,
Cactin, Hmg20b, Uqcc6, Tcp11l2, ENSMUSG00000089451, Ric8b, Mterf2, ENSMUSG00000054027, Igf1, Nr1h4, Slc17a8, Slc25a3, Lta4h, Hal, Fgd6, Vezt, Gm49628, Nr2c1, 2310039L15Rik, Btg1, Gm34574, ENSMUSG00000112082, Gm34983, Acss3, Gm28592,
Gm30262, Tbc1d15, ENSMUSG00000112796, Nup107, Helb, Gns, Tbk1, Xpot, Gm36041, Slc16a7, Gm30539, Cdk4, Mbd6, ENSMUSG00000092593, Rdh1, Rdh16f1, Rdh9, Rdh16, Apof, Coq10a, Mir6914, Nabp2, Rab5b, Tmem198b, Bloc1s1,
Eif4enif1, Rnf185, 8430429K09Rik, Morc2a, Tug1, 4921536K21Rik, Dusp18, Slc35e4, Tcn2, Sec14l4, Tbc1d10a, Mtmr3, Rasl10a, Ccdc117, Myl7, Gck, Gm11967, Ddx56, Ccdc201, Hus1, Egfr, ENSMUSG00000104244, Slc1a4, Aftph, Peli1,
Wdpcp, Mdh1, Commd1, ENSMUSG00000088010, Pus10, Pex13, Mir6372, Rps27a, Clhc1, Rtn4, Sptbn1, ENSMUSG00000085772, Gm12107, Pank3, Mir103-1, Wwc1, Pwwp2a, Adra1b, Timd2, Or2v1, Ifi47, Mgat1, Mgat4b, Canx, Zfp354b,
Phykpl, Sec24a, Ube2b, Gm12204, Hspa4, Uqcrq, Slc22a4, Tnip1, Anxa6, Ccdc69, Mfap3, Fam114a2, Gm12249, Faxdc2, Zfp39, ENSMUSG00000086063, ENSMUSG00000085551, Pemt, Gm12265, Tom1l2, Drc3, Top3a, Smcr8, ENSMUSG00000081578, Natd1,
Usp22, Gm45605, B9d1, ENSMUSG00000060808, ENSMUSG00000083212, Specc1, Zswim7, Ttc19, Snord49b, Snord49a, 2410006H16Rik, Hs3st3b1, Myh4, ENSMUSG00000085348, Snord118, Gm12306, Per1, Cyb5d1, Naa38, Atp1b2, Eif4a1, Polr2a, Eif5a, Slc2a4, Gabarap,
Dvl2, Asgr2, Slc16a11, Slc16a13, Arrb2, Cxcl16, Zmynd15, Gltpd2, Slc25a11, Rnf167, Pfn1, Gm12319, Rabep1, Ggt6, P2rx5, Ctns, Shpk, Mnt, Serpinf1, Gm12336, Tlcd2, Rilp, Vps53, Timm22, ENSMUSG00000088913,
Trp53i13, Taok1, Tlcd1, Mir7653, Rab34, Aldoc, Slc46a1, Vtn, Poldip2, Vma12, Ift20, Tnfaip1, Tmem97, Lgals9, Gm44787, ENSMUSG00000109297, Rffl, AA465934, Taf15, Acaca, Bcas3, Brip1, Brip1os, Cltc, Mtmr4,
ENSMUSG00000085972, Dynll2, Akap1, 4930556N13Rik, Gm23507, Scpep1os, Scpep1, Trim25, Tom1l1, Utp18, Mbtd1, Nme2, Nme1, Nme1-nme2, B230206L02Rik, Tob1, Ankrd40cl, ENSMUSG00000089404, Pdk2, Kat7, Gm11520, Gm11534, Atp5mc1, Nfe2l1, Cdk5rap3,
D030028A08Rik, Pnpo, Mrpl10, Lrrc46, Grb7, Ormdl3, Nr1d1, Cdc6, Acly, Hspb9, Stat3, Naglu, Mlx, ENSMUSG00000076227, ENSMUSG00000082478, Rnd2, Nbr1, Brca1, Dusp3, Cfap97d1, Nags, ENSMUSG00000087339, Hdac5, Mir8101, Slc25a39,
Grn, Hexim2, Plekhm1, Taco1, ENSMUSG00000085255, Smarcd2, Ern1, Cep95, Ddx5, Kpna2, 1810010H24Rik, Gm11714, Amz2, Arsg, Wipi1, Sox9, Cdc42ep4, Fads6, Slc25a19, H3f3b, Wbp2, Mrpl38, Acox1, Ten1, Exoc7,
Rhbdf2, Snhg16, Snord1c, Afmid, Tk1, Cyth1, Lgals3bp, Gaa, Tepsin, Ndufaf8, 0610009L18Rik, Actg1, Faap100, Hgs, Arl16, Slc25a10, ENSMUSG00000086929, Npb, Pcyt2, Mafg, Dcxr, Fn3k, Rab10os, Asxl2, 1110002L01Rik,
Dnmt3a, Cenpo, Ptrhd1, Itsn2, Gm3625, Sf3b6, Wdcp, Apob, Ldah, ENSMUSG00000112694, 5033421B08Rik, Laptm4a, Ttc32, Rdh14, Gm48558, Lpin1, Gm36495, Klf11, Rrm2, Id2, Adi1, Nampt, Atxn7l1, Gm18939, Ifrd1,
Gm7008, Mir1938, Gm47375, Dnajb9, Mir5627, Pnpla8, Gm47096, Gm47552, Mbip, Mia2, Nin, Pygl, F730035M05Rik, Frmd6, ENSMUSG00000113900, Daam1, L3hypdh, D830013O20Rik, Wdr89, Hspa2, 4930426I24Rik, Fntb, Max, Atp6v1d, Eif2s1,
Rdh11, Rad51b, Zfyve26, ENSMUSG00000097729, Srsf5, ENSMUSG00000112880, Rbm25, Acot5, Gm47447, Ptgr2, Entpd5, Aldh6a1, Lin52, Isca2, Npc2, Ttll5, Erg28, Gpatch2l, ENSMUSG00000098423, Gm8504, Cipc, Gstz1, Pomt2, Gtf2a1, Galc,
Gm47439, Gm47139, Foxn3, Ttc7b, Rps6ka5, Itpk1, Ifi27l2b, Serpina1b, Serpina1d, Serpina1a, Serpina1c, Serpina11, ENSMUSG00000093356, Serpina3a, Serpina3m, Gm47650, Glrx5, ENSMUSG00000113722, Gskip, Vrk1, Ccnk, Setd3, Slc25a47, Gm34667, Gm47187,
Tecpr2, Cinp, 5033406O09Rik, Mir203, Siva1, Mir6940, Btbd6, ENSMUSG00000110055, ENSMUSG00000053499, Klf6, Wdr37, Gm48374, Gtpbp4, Mtr, Heatr1, Tbce, Mplkip, Sugct, Cdk13, ENSMUSG00000104608, H2bc4, H2ac6, ENSMUSG00000104997, Hfe, H4c2,
ENSMUSG00000075029, ENSMUSG00000087173, Slc17a1, Gpld1, E2f3, Nqo2, 4930447K03Rik, Tubb2b, Fam50b, Ppp1r3g, ENSMUSG00000114828, ENSMUSG00000114732, Dsp, ENSMUSG00000103789, Slc35b3, ENSMUSG00000096932, Gm47348, Gcnt2, ENSMUSG00000114662, Tmem14c, ENSMUSG00000114247, Nedd9, Sirt5, Mcur1, Dtnbp1,
Tpmt, Kdm1b, Ninj1, Bicd2, Iars1, Gm37872, ENSMUSG00000113399, 4833439L19Rik, Higd2a, Nop16, Lman2, B4galt7, Macroh2a1, Slc25a48, Naa35, Gm47602, Zfp367, Gm47513, Cdc14b, 1810034E14Rik, Cdk20, ENSMUSG00000113696, Zfp712, ENSMUSG00000114516, Zfp708,
Gm28557, Zfp456, Gm28041, Zfp874a, Gm38307, Zfp874b, Tent4a, Srd5a1, Nsun2, Slc12a7, Pdcd6, Ell2, ENSMUSG00000114125, Rps23, Gm22778, Ap3b1, Gm9776, Hmgcr, Tmem171, Pik3r1, Gm54655, Mast4, Srek1, Adamts6, Pde4d,
Plk2, Gpbp1, Map3k1, ENSMUSG00000085204, Ankrd55, Il6st, Slc38a9, Mtrex, Dhx29, Fst, Gm47040, ENSMUSG00000093072, Mocs2, Hmgcs1, Rpp14, Pdhb, Acox2, Fhit, ENSMUSG00000089785, Slc4a7, Gm48312, ENSMUSG00000084722, Anxa7, Zswim8, Ndst2,
Vcl, Ap3m1, Adk, Comtd1, A430057M04Rik, Rps24, Ppif, Slmap, Arf4, ENSMUSG00000090861, Selenok, Tkt, Capn7, Sh3bp5, Hacl1, Btd, Gm49387, Dph3, Oxnad1, Shld2, Fam25a, Gm49024, Ghitm, Prxl2a, Mat1a,
Gnpnat1, Gch1, Osgep, Apex1, Pip4p1, Rnase10, Rnase4, Ang, Ndrg2, Gm49076, Gm49256, Or5au1, Hnrnpc, Mettl3, Dad1, Abhd4, Pck2, Irf9, Sdr39u1, Gm16573, Zmym2, Gjb2, Spryd7, ENSMUSG00000102151, Ints6,
Fdft1, Xkr6, ENSMUSG00000090785, Hmbox1, Ints9, Chrna2, Adra1a, Nkx2-6, ENSMUSG00000092499, Chmp7, Nudt18, Itm2b, Gm48931, Tsc22d1, Gm48968, Ccdc122, Lacc1, Akap11, Kbtbd7, Kbtbd6, ENSMUSG00000115821, Cln5, Fbxl3, Rbm26, Rap2a,
Farp1, Tm9sf2, ENSMUSG00000085615, Ghr, Nadk2, Prlr, Tars1, Retreg1, Ropn1l, Gm49208, Sdc2, Gm49091, Laptm4b, Ankrd46, Gm49282, Gm49077, ENSMUSG00000084562, Dpys, Gm25093, Mtbp, Mrpl13, Gm16006, Derl1, Tbc1d31, Sqle,
Asap1, Trappc9, Ly6d, Ly6g2, Gm3454, ENSMUSG00000102028, 9030619P08Rik, ENSMUSG00000099034, Gfus, ENSMUSG00000115332, Plec, Mroh1, Fbxl6, Slc52a2, Adck5, Tonsl, Tst, Mpst, ENSMUSG00000115854, Gcat, Pla2g6, Maff, Dnal4, Atf4, Rps19bp1,
8430426J06Rik, Gm49406, L3mbtl2, Tef, Aco2, Phf5a, Srebf2, Smdt1, Gm19267, Gm49419, Cyp2d9, ENSMUSG00000099086, Pnpla3, Mir6392, Parvb, 5031439G07Rik, Mirlet7c-2, Cdpf1, Ttc38, Gtse1, Brd1, Zbed4, Plxnb2, Dennd6b, Cpt1b,
C230037L18Rik, Arsa, 4833422M21Rik, Troap, Gm34284, Dnajc22, Mcrs1, 1700120C14Rik, Tmbim6, Cox14, Gm16537, Lima1, Gm49494, Atf1, Krt8, Gm36026, Tns2, Soat2, Csad, Espl1, Gm49479, Prr13, ENSMUSG00000052414, Atf7, Calcoco1,
Cbx5, Hnrnpa1, Copz1, Adcy9, Tfap4, Vasn, Cdip1, Nudt16l1, Gm16861, Rogdi, Gm1600, Bfar, Pphln1-ps1, Mpv17l, Pkp2, ENSMUSG00000089861, Ppm1f, Crkl, AA914427, Slc25a1, Prodh, ENSMUSG00000087556, Parl, Ap2m1, Eif4g1,
Polr2h, Thpo, Ehhadh, Senp2, Dnajb11, Tbccd1, Ahsg, Fetub, Kng2, Kng1, C730014E05Rik, Gm31583, Gm41434, Gm49645, ENSMUSG00000116570, Acap2, Bdh1, Gm15743, Pigx, Cep19, Pcyt1a, Tnk2, Smbd1, Rubcn, Itgb5,
Slc49a4, Iqcb1, Eaf2, Golgb1, Gm49599, Hcls1, Rabl3, Gtf2e1, Hgd, Pla1a, Gramd1c, Naa50, Atp6v1a, Gtpbp8, Gm15638, Gm8900, ENSMUSG00000102101, Cpox, Zfp654, Cggbp1, Cxadr, Ltn1, Cct8, B130034C11Rik, Gm49704,
Hunk, Olig1, A930006K02Rik, Gm49626, Gm49625, ENSMUSG00000097139, ENSMUSG00000116846, Mir802, Morc3, ENSMUSG00000116927, Cldn14, Dyrk1a, Brwd1, ENSMUSG00000117289, Get1, Mx1, Tmprss2, Synj2, ENSMUSG00000023809, Map3k4, 4732491K20Rik, Plg, Airn, Acat3, Acat2,
4930474M22Rik, BC002059, Zfp54, Zfp53, Zfp948, Zfp983, ENSMUSG00000117070, Gm7072, 6330415G19Rik, Hcfc1r1, Thoc6, Pkmyt1, Srrm2, Amdhd2, Ccnf, ENSMUSG00000095396, E4f1, Pgp, Igfals, Spsb3, Nubp2, Telo2, Stub1, Mcrip2, Capn15,
Rab11fip3, Gm50274, Ergic1, Atp6v0e, Gm49773, Hmga1, Gm49774, Ilrun, ENSMUSG00000085846, BC004004, Gm26885, Gm36199, Pim1, ENSMUSG00000118382, Gm15318, Cbs, 2310015A16Rik, Pglyrp2, Zfp563, Rab11b, ENSMUSG00000090952, Ndufa7, Rps28, Tapbp, Gm19412,
H2-K2, ENSMUSG00000092512, AA388235, H2-K1, Tap1, Psmb9, Atf6b, C4b, Zbtb12, Hspa1l, Hspa1a, Msh5, D17H6S53E, Gm20522, Prrc2a, Gm17705, H2-D1, H2-Q4, ENSMUSG00000079505, H2-Q5, H2-Q6, H2-Q7, H2-Q10, Mdc1, Abcf1,
Trim15, Rnf39, Cenpq, Mmut, Adgrf1, Enpp4, Cdc5l, B230354K17Rik, Gm17080, Slc29a1, Ttbk1, Mrpl2, Klc4, Gnmt, Tbcc, AI661453, Cimip3, Gm20517, Bysl, Med20, Tomm6, Tomm6os, Gm45330, Rab5a, Sult1c2,
Mpnd, Sh3gl1, Plin4, Fem1a, Ticam1, Plin3, Kdm4b, Lonp1, Ranbp3, Dus3l, Acer1, Gtf2f1, ENSMUSG00000109739, Khsrp, Nudt12, Dreh, Tgif1, Lpin2, Lclat1, Rasgrp3, Fam98a, Cebpz, Ndufaf7, Galm, Mta3,
Haao, Gm19696, Zfp36l2, Ppm1b, 1110020A21Rik, Gm30117, 2010106C02Rik, Rhoq, Ttc7, 4833418N02Rik, Map3k8, 4833419F23Rik, Gm50096, Svil, Zeb1, ENSMUSG00000103138, Arhgap12, Npc1, Ttc39c, Aqp4, Ttr, Gm16090, Garem1, Mapre2, Ino80c,
Ammecr1l, Lims2, Iws1, Stard4, Reep5, Sil1, Gm50149, Ankhd1, Hars1, Hars2, Tcerg1, Tmed7, Eif1a, Gm27026, Prrc1, Iigp1c, Synpo, Ndst1, Rps14, ENSMUSG00000093026, Mir378a, Csnk1a1, Txnl1, Wdr7, Atp8b1,
Nedd4l, Sec11c, Gm50119, Seh1l, Gm26910, Mc5r, Poli, Acaa2, ENSMUSG00000088689, Gm23119, Lipg, 2010010A06Rik, Katnal2, Atp5f1a, Haus1, Epg5, Adnp2, Ptgr3, Cndp2, Gm45871, 1810055G02Rik, Gm36608, Chka, ENSMUSG00000024869, Gm16312,
Nudt8, 4833408A19Rik, Ndufv1, Gstp3, Aip, Coro1b, ENSMUSG00000097233, Rad9a, Gm30082, 2010003K11Rik, Pcx, Dpp3, Mus81, Rnaseh2c, Map3k11, Pcnx3, Dpf2, Gm42067, Ppp2r5b, Atg2a, Men1, Sf1, ENSMUSG00000079467, Rasgrp2, Fkbp2,
Vegfb, Dnajc4, Macrod1, Rtn3, Plaat3, Slc22a27, Taf6l, Zbtb3, Fen1, Tmem258, Vwce, Ccdc86, Patl1, Osbp, Ostf1, Nmrk1, Tmc1, Zfand5, 1110059E24Rik, Cemip2, Gm50136, 2410080I02Rik, Klf9, Smc5, Tjp2,
Pum3, Gm9895, Mir101b, Minpp1, Gm54639, ENSMUSG00000118168, Atad1, Slc16a12, Mir107, Hectd2, Hhex, Gm38345, Rbp4, Blnk, Hoga1, Pi4k2a, Avpi1, Got1, Cutc, Cox15, ENSMUSG00000025194, Gm50334, Scd1, Sema4g, Lzts2,
Kazald1, Btrc, ENSMUSG00000114673, Elovl3, Cuedc2, Slc68a1, Sufu, As3mt, Xpnpep1, Pdcd4, Shoc2, Bbip1, Mir6715, Gm22271, Plekhs1, 4930449E18Rik, ENSMUSG00000110210, Cacul1, ENSMUSG00000092655, Eif3a, Rpp38, Cdnf, Msantd7, Hspa14, Camk1d,
Echdc3, Itih5, Gm37851, 4921504E06Rik, Etl4, Arhgap21, Gm13375, Acbd5, Il1rn, Pnpla7, Mrpl41, Man1b1, Dpp7, Entpd2, Fcna, Tmem250, Sec16a, 0610009E02Rik, Agpat2, Med22, Rpl7a, Surf2, Surf1, AA645442, Gm13371,
Pierce1, ENSMUSG00000048316, Miga2, Gm16323, Asb6, Tor1a, Fubp3, ENSMUSG00000085224, Slc25a25, Dpm2, Slc2a8, ENSMUSG00000085087, Zbtb34, ENSMUSG00000085742, Zbtb43, Hspa5, Cutal, AI182371, Mrrf, Rbm18, ENSMUSG00000081496, Pdcl, Dennd1a, Nr6a1, Cacnb4,
Upp2, Marchf7, Itgb6, Tank, Cobll1, ENSMUSG00000086881, Spc25, Bbs5, ENSMUSG00000086699, Pdk1, Atf2, Hnrnpa3, Gm24574, Nfe2l2, E030042O20Rik, Zfp385b, Selenoh, Med19, Tmx2, Gm28635, Clp1, Mtch2, Ptpmt1, ENSMUSG00000091037, ENSMUSG00000082108,
Ddb2, Arfgap2, Ckap5, F2, Arhgap1, Zfp408, Dgkz, Pex16, Cd82, Commd9, Slc1a2, Gm13869, Cat, Hipk3, Depdc7, Lgr4, Slc12a6, ENSMUSG00000096764, ENSMUSG00000087106, Actc1dt, ENSMUSG00000093368, Fsip1, Eif2ak4, Bmf, Gchfr,
Dnajc17, Zfyve19, Ino80, Ehd4, Snap23, Trp53bp1, Spg11, B2m, Shf, Galk2, Dtwd1, Fam227b, Slc27a2, Tmem87b, Polr1b, Snrpb, Gm24451, Snord110, Lzts3, Ap5s1, Rassf2, Gpcpd1, Shld1, Gm38455, Tasp1,
Dstn, Kat14, Pet117, Foxa2, Gzf1, Cst3, Zfp120, Pygb, Nanp, Csnk2a1, H13, Mcts2, Bcl2l1, Asxl1, 2500004C02Rik, 1700003F12Rik, Eif2s2, ENSMUSG00000109877, 2310005A03Rik, Trp53inp2, Acss2, Mmp24os1, Ergic3, 6430550D23Rik, Rbm39,
Epb41l1, Gm23925, Dhx35, Plcg1, Sgk2, Ift52, Oser1, ENSMUSG00000099632, Slpi, Ctsa, Neurl2, Elmo2, Gm11460, Rnf114, A530013C23Rik, Gm14321, Mocs3, Dpm1, ENSMUSG00000093752, Mims2, Rtf2, LOC118568483, Rbm38, ENSMUSG00000087382, Gm14403,
Osbpl2, Ppdpf, Prpf6, Zfhx4, Armc1, Tbl1xr1, ENSMUSG00000097786, Pik3ca, Kcnmb3, Ttc14, ENSMUSG00000077559, Zfp267, Gm43255, Anxa5, 1810062G17Rik, Mir7009, Afg2a, Nudt6, Spry1, Gm42922, Intu, Hspa4l, Abhd18, 6430590A07Rik, ENSMUSG00000085174,
Rnf13, Slc33a1, 4931440P22Rik, Ccnl1, Gm37305, ENSMUSG00000103718, Ift80, Smc4, Etfdh, 4930579G24Rik, Map9, Fga, Tmem131l, Gm38313, Mettl25b, Isg20l2, Iqgap3, Mef2d, Smg5, Slc25a44, Mir7011, Sema4a, Ubqln4, Lamtor2, Fdps,
Scamp3, Gba1, Efna1, Cks1b, Shc1, Pmvk, Jtb, Crtc2, Gatad2b, ENSMUSG00000105350, S100a13, S100a1, Pip5k1a, Mir8099-1, Arnt, Ciart, Mtmr11, Bola1, H2bc21, H2ac20, Gm15444, ENSMUSG00000106431, H3c13, Polr3gl, Acp6,
Notch2, Hsd3b3, Hipk1, Gm43065, ENSMUSG00000088016, Gm42702, Slc16a1, Wdr77, Atp5pb, Gm42890, Rbm15, Gstm7, Gstm6, Gstm2, ENSMUSG00000087357, Gstm4, Ampd2, Sars1, ENSMUSG00000088185, Gm43435, Lrrc39, Rwdd3, F3, Gm43823, Sec24d,
Mettl14, Camk2d, Ap1ar, Gm43653, ENSMUSG00000106437, Enpep, Elovl6, Gm35986, Slc9b2, 4930579F01Rik, 0610031O16Rik, Adh1, Adh5, Eif4e, Mir1956, Pdlim5, Selenof, Hs2st1, Ccn1, ENSMUSG00000097183, Dnai3, Acadm, Cyp7a1, Sdcbp, Ca8,
Rad54b, Gm11844, Nbn, Ripk2, Parail, ENSMUSG00000086071, Ttpa, Zfp292, ENSMUSG00000094959, ENSMUSG00000095871, Bag1, Chmp5, Ubap2, Ubap1, Kif24, Nudt2, Il11ra1, Dnajb5, Vcp, Atosb, ENSMUSG00000085351, Clta, Gne, Zbtb5, Aldob,
Dnajc25, ENSMUSG00000092345, Susd1, Hsdl2, Snx30, Mup22, Mup16, ENSMUSG00000083304, Mup19, Mup-ps16, Mir455, Orm1, Atp6v1g1, Tmem268, Haus6, Plin2, Mir31, Cdkn2b, Jun, Hook1, 9530080O11Rik, Cyp2j9, Usp1, Pgm1, Pcsk9,
Tmem61, Acot11, Ttc39a, Ttc39aos1, Cyp4a31, Atpaf1, Faah, Nsun4, Mast2, Hpdl, ENSMUSG00000086417, Urod, Hectd3, Ptch2, Dynlt4, Btbd19, Ybx1, Gm37817, Cap1, ENSMUSG00000086153, Bmp8b, Pabpc4, Mycbp, Rragc, Gm12905,
Utp11, Inpp5b, Lsm10, Stk40, Map7d1, Smim12, Tlr12, Yars1, S100pbp, ENSMUSG00000087575, Rbbp4, Zbtb8os, ENSMUSG00000073753, Pef1, Epb41, ENSMUSG00000070717, Eya3, Nr0b2, Gpn2, Rps6ka1, Pafah2, Paqr7, Ldlrap1, Tmem50a, Rsrp1,
Clic4, Srrm1, Il22ra1, Gale, Asap3, Hnrnpr, ENSMUSG00000101493, Pink1, ENSMUSG00000098364, Mul1, Otud3, Tmco4, Aldh4a1, ENSMUSG00000086960, Rcc2, Sdhb, Cplane2, Gm13074, Dnajc16, Casp9, Tmem51, Tmem51os1, Vps13d, Zfp933, Mfn2,
Mthfr, Clcn6, Fbxo44, Fbxo2, Ubiad1, Pgd, Gm16188, ENSMUSG00000084807, Spsb1, H6pd, ENSMUSG00000082140, Gm9768, Acot7, Lrrc47, Nadk, Slc35e2, Cdk11b, Gm16023, Atad3a, Atad3aos, Ankrd65, Mir200a, Mir429, Mir200b, Pex1,
Rbm48, Cyp51, Steap2, Pclo, Gsap, 5031425E22Rik, Kmt2e, Hycc1, ENSMUSG00000086769, Abcb8, Cdk5, Slc4a2, Nub1, Insig1, Lmbr1, Mpv17, Gckr, Zfp512, ENSMUSG00000106950, Gm43850, Tmem129, Tacc3, Fgfr3, Nelfa, Gm22847,
Gm42867, Nop14, Grk4, Hgfac, Acox3, Grpel1, 2210406O10Rik, Wfs1, Rab28, Gm43020, Qdpr, ENSMUSG00000029089, ENSMUSG00000105020, ENSMUSG00000095857, Wdr19, Klb, 9130230L23Rik, Rbm47, ENSMUSG00000106706, Tmem33, Gm40314, Guf1, ENSMUSG00000107291, Ppat, Paics,
Utp3, Grsf1, Gm43449, Rassf6, Cxcl1, Rchy1, Thap6, Cdkl2, ENSMUSG00000060183, Nup54, Shroom3, Cnot6l, ENSMUSG00000106263, 2310034O05Rik, Cops4, ENSMUSG00000087786, Nudt9, Gm43545, Gm26692, ENSMUSG00000105421, Rpl5, Ccdc18, Tmed5, Slc49a3, Idua,
Slc26a1, ENSMUSG00000072762, Plcxd1, Gtpbp6, Fbrsl1, Gm42596, Crybb3, 2900026A02Rik, Gm43094, Lhfpl7, Sgsm1, ENSMUSG00000086849, Srrm4, Sdsl, P2rx4, Gm43412, Psmd9, Clip1, Gm42651, Kntc1, Rsrc2, Hcar2, Abcb9, Ogfod2, ENSMUSG00000085433,
Pitpnm2, Kmt5a, Tmed2, Tctn2, Atp6v0a2, ENSMUSG00000104932, Stx2, Psph, Vkorc1l1, Asl, Kctd7, Rabgef1, Sbds, Tyw1, Gm42626, Mettl27, 9030607J07Rik, Mlxipl, Tbl2, Styxl1, Mdh2, Ywhag, Ssc4d, 4933404O12Rik, Plod3,
Znhit1, Pop7, 9130604C24Rik, Epo, Gnb2, Tfr2, Mospd3, ENSMUSG00000105408, Irs3, Cyp3a13, Zfp113, Mcm7, ENSMUSG00000089783, Gm43645, Pdgfa, Mir339, Gpr146, Zfand2a, Mafk, Mad1l1, Ap5z1, ENSMUSG00000090981, Fam220a, Smim10l3, Dmrt1i,
Baiap2l1, Arpc1a, Zkscan5, Zfp655, ENSMUSG00000104895, Gm8458, Urad, Slc46a3, 2210417A02Rik, 4930505K14Rik, ENSMUSG00000108207, Gm42791, 5930430L01Rik, Hmgb1, Pdk4, Gm20619, Tmem106b, Gm4876, Met, St7, ENSMUSG00000098525, ENSMUSG00000098567, ENSMUSG00000098874, Tspan12, Gm30270,
Snd1, Atp6v1f, Ahcyl2, Smkr-ps, Gm37728, Mkln1os, Slc35b4, Akr1b7, Cald1, Tmem140, Wdr91, Akr1d1, Fmc1, Gm44284, Zfp786, Repin1, Gm44965, ENSMUSG00000108117, Skap2, Gm44077, Fkbp14, Ggct, Pyurf, Gng12, ENSMUSG00000053442,
Gadd45a, E230016M11Rik, Rmnd5a, Kdm3a, ENSMUSG00000108371, Tmem150a, Rnf181, Vamp8, Tgoln1, Gm44202, Mob1a, Nat8f5, Nat8f6, ENSMUSG00000040078, Pcbp1, 1600020E01Rik, Anxa4, Rab43, Isy1, Copg1, Gm43999, Abtb1, Gm15612, Tpra1, Uroc1,
Aldh1l1, Tmem43, Chchd4, Gm45217, ENSMUSG00000108574, ENSMUSG00000045095, Shq1, Setmar, Sumf1, ENSMUSG00000098674, Bhlhe40, 0610040F04Rik, Thumpd3, Gm43868, Creld1, Irak2, Pparg, Mkrn2os, Gm44157, Tmcc1, Washc2, 9530062K07Rik, Depp1, Gm45083, Hnrnpf,
Gm43863, Zfp9, Kdm5a, Atp6v1e1, Bid, Pex26, Mug7-ps, M6pr, Apobec1, Pex5, Clstn3, C1rl, Lpcat3, Cdca3, Usp5, ENSMUSG00000055818, Zfp384, Gapdh, Mrpl51, Ncapd2, Tapbpl, Itfg2, Pzp2, ENSMUSG00000030363, Clec2h,
Clec2d, 2310001H17Rik, Gm47861, Gabarapl1, ENSMUSG00000097675, Smim10l1, Etv6, Hebp1, Dera, Pik3c2g, Slco1a4, Etnk1, Gm44086, Mansc4, Ergic2, 4732416N19Rik, Ipo8, 2610017A05Rik, Dennd5b, Amn1, Cnot3, ENSMUSG00000085039, Leng1, Gm15929, Leng8,
D030047H15Rik, Leng9, Rdh13, Hspbp1, Kmt5c, Gm24537, Tmem238, Gm45133, Zfp787, Zfp444, Gm45069, Zfp78, 1810019N24Rik, Zfp324, Slc27a5, Sult2a8, Obox4-ps2, Napa, Kptn, Sae1, Gm45510, Tmem160, Calm3, Ccdc61, Mypop,
Fosb, Ppp1r13l, Gm23099, Clasrp, Apoc2, Apoc4, Apoc2l, Tomm40, Lncob1, Nectin2, Zfp235, Irgq, Gm53033, Pinlyp, Xrcc1, Mir7048, ENSMUSG00000108523, Dedd2, Gsk3a, Lipe, 4732471J01Rik, Ccdc97, Cyp2a5, Gm50480, Cyp2f2,
Snrpa, Actmap, Coq8b, Gm44641, Akt2, Zfp607b, Gm44744, Timm50, Supt5, Zfp36, Gm44710, Pak4, Samd4b, Map4k1, Eif3k, Yif1b, Zfp84, Zfp420, Zfp383, Gm26920, Zfp566, 1700020L13Rik, Wdr62, Lin37, Cox6b1,
Tmem147, Tmem147os, Ffar2, Hamp2, Hamp, Fxyd1, Lgi4, Cebpa, Gm45091, Rhpn2, Cep89, Faap24, Nudt19, ENSMUSG00000097509, Ccne1, 1600014C10Rik, ENSMUSG00000108332, Plekhf1, AI987944, Gm17102, Zfp975, Zfp715, Zfp719, Gm7238, Emc10,
Garin5a, Vrk3, Zfp473, Akt1s1, Tbc1d17, Mir707, Ptov1, Ap2a1, Fcgrt, Rps11, Rpl13a, Pih1d1, Aldh16a1, Plekha4, Ppp1r15a, Bcat2, ENSMUSG00000109632, Fgf21, Dbp, Sack1e, Cyth2, Gm45444, Abcc6, Saa1, Klf13,
1810008I18Rik, Fam169b, ENSMUSG00000086628, Arrdc4, ENSMUSG00000099853, Mctp2, Chd2, Klhl25, Det1, ENSMUSG00000108791, ENSMUSG00000108506, Man2a2, Furin, Blm, Homer2, Gm45838, Gm39043, Mesd, Gm49493, Gm22177, Ctsc, Rab38, Gm44996, Ddias, Prcp,
Thrsp, Rsf1, Aamdc, Emsy, Uvrag, Gm45185, ENSMUSG00000109559, Xrra1, Spcs2, Coa4, Rab6a, Mrpl48, P2ry2, ENSMUSG00000109171, Gm20476, Gm45548, Arap1, Lamtor1, Tomt, Lrrc51, Il18bp, Trim68, Trim34a, Olfml1, Tmem41b,
Zfp143, ENSMUSG00000073867, Mical2, Btbd10, Cyp2r1, Rps15a, Smg1, 4930583K01Rik, Coq7, Vps35l, ENSMUSG00000108979, Anks4b, Eef2k, Kdm8, Spns1, Atxn2l, Sult1a1, ENSMUSG00000082922, Mapk3, Ino80e, Hirip3, Mylpf, Tbc1d10b, Sephs2, Gm44729,
Zfp747, Zfp629, Gm45204, Gm21974, Vkorc1, Kat8, ENSMUSG00000108696, Zfp696, Tial1, Gm32816, ENSMUSG00000108626, Sec23ip, Gm44672, Nsmce4a, ENSMUSG00000109225, Acadsb, Ikzf5, Bub3, Fam53b, Edrf1, Mmp21, Mgmt, 9430038I01Rik, Fuom, Echs1,
Or13s1-ps1, Cyp2e1, Zfp941, Pgghg, Ifitm3, Sigirr, Rnh1, Rassf7, Slc25a22, Gm45416, Chid1, Mrpl23, Ins2, Slc67a1, Nap1l4, Dhcr7, Ppfia1, Fadd, Gm16180, Rps23rg1, Xab2, Pet100, Map2k7, Gm49320, Shcbp1,
ENSMUSG00000109029, F7, F10, Proz, Tfdp1, Atp7b, Alg11, Nek5, Smim19, Slc20a2, Dkk4, Gm30692, Ddhd2, Gm17484, Tti2, Snord13, ENSMUSG00000109773, Ppp1r3b, Gm45469, Lonrf1, Trmt9b, Dlc1, F11, Ufsp2, Cfap96,
Gm30931, Acsl1, Rwdd4a, Trappc11, Hpgd, Sap30, Clcn3, ENSMUSG00000045746, Msmo1, Apela, Gm45886, Nat2, Gm22018, Tm6sf2, Slc25a42, Armc6, Sugp2, Crtc1, Ell, Gdf15, Pgpep1, Lsm4, Jund, Pde4c, Arrdc2,
Myo9b, Haus8, Nr2f6, Babam1, Ushbp1, Gtpbp3, Pgls, Colgalt1, Eps15l1, Gm45779, Calr3, 1700030K09Rik, Nwd1, ENSMUSG00000110429, Hmox1, Il15, Tecr, Ddx39a, Asf1b, Gm10644, Rfx1, C330011M18Rik, Dcaf15, D8Ertd738e, Hook2,
Tnpo2, Mir7070, Man2b1, Abcc12, Adcy7, Sall1, Gm45640, Aktip, ENSMUSG00000110138, Gm45764, Nudt21, Ogfod1, Mt2, Mt1, Gm15890, Nlrc5, Psme3ip1, Rspry1, Ciapin1, Coq9, Katnb1, Cfap20, Cnot1, 4930513N10Rik, ENSMUSG00000110661,
Slc38a7, Pdp2, Ces2c, Ces2e, Hsf4, Matcap1, ENSMUSG00000110611, Tppp3, Atp6v0d1, ENSMUSG00000104168, Cenpt, Nutf2, ENSMUSG00000110586, Dpep2, Nfatc3, Pla2g15, Smpd3, Cog8, Nip7, Cyb5b, Txnl4b, Dhx38, Hp, Ist1, Ap1g1,
Vac14, Aars1, Wdr59, Ldhd, Nudt7, Maf, Sdr42e1, ENSMUSG00000110459, Hsbp1, Mlycd, Taf1c, Map1lc3b, Zc3h18, Mvd, Snai3, Aprt, ENSMUSG00000110498, Tomm20, Rbm34, Kbtbd3, Aasdhppt, Msantd4, Tmem123, Birc3, ENSMUSG00000111061,
Sesn3, Bkgd, Taf1d, Zfp317, S1pr2, ENSMUSG00000097439, Ilf3, Dnm2, Carm1, Yipf2, Ldlr, ENSMUSG00000097155, Spc24, Kank2, Angptl8, Zfp872, Zfp809, Gm48478, Gm25346, Tirap, Srpra, Foxred1, Stt3a, Gm26787, Ccdc15,
Msantd2, Hspa8, Mir100hg, Gm36435, Tbcel, Oaf, D630033O11Rik, Hinfp, H2ax, ENSMUSG00000105072, Gm48853, Vps11, Slc37a4, Gm26306, Rps25, Trappc4, Mpzl2, Apoc3, Apoa5, Zpr1, Dlat, Dixdc1, Zc3h12c, Npat, Atm,
Cib2, Neil1, Commd4, Ppcdc, Cox5a, Cyp1a2, Ccdc33, Cd276, ENSMUSG00000103486, ENSMUSG00000111147, Glce, Mir5133, Cln6, Hacd3, Clpx, Slc51b, Snx1, Rora, Gm47233, Mindy2, Gm10642, ENSMUSG00000087744, Mapk6, 4933433G15Rik, Gm47789,
Elovl5, Gm23609, Fbxo9, ENSMUSG00000065037, C920006O11Rik, Eef1a1, Cox7a2, Cdc50a, 4930429F24Rik, Gm2109, Ctsh, Gm22717, Plscr1, Gm29139, U2surp, Gm28424, ENSMUSG00000100825, Pls1, Nmnat3, A4gnt, Ppp2r3a, Cep63, Anapc13, Trf, Nphp3,
Gm33054, Gm28548, Col6a6, Mir135a-1, ENSMUSG00000086296, Glyctk, Alas1, Poc1a, Dusp7, Abhd14b, Abhd14a, Parp3, Rrp9, Cish, Tusc2, Hyal1, Sema3b, Ip6k1, 4930535L15Rik, Mst1, Rnf123, Wdr6, Ip6k2, Gm23034, Cdc25a,
Ptpn23, Rtp3, Mlh1, Epm2aip1, Cmtm8, Gpd1l, Acaa1b, ENSMUSG00000088713, Acvr2b, Gorasp1, Ttc21a, Csrnp1, ENSMUSG00000111639, Trak1, Nktr, Gask1a, Pomgnt2, ENSMUSG00000111873, Ano10, 1110059G10Rik, Kif15, Limd1, Sacm1l, Lztfl1, 2010315B03Rik,
Pqbp1, Timm17b, Hdac6, Wdr13, Ebp, Atp6ap2, Usp9x, Cdk16, Gm14549, Mir3110, Zdhhc9, Mtm1, Cd99l2, Cetn2, Nsdhl, Haus7, Hcfc1, Rpl10, Fam50a, ENSMUSG00000015290, Slc10a3, Ikbkg, G6pdx, Dkc1, Fam90a1b,
Apoo, Rpl13-ps5, Las1l, Gjb1, Nono, Taf1, Ftx, ENSMUSG00000099126, Magee1, Magt1, ENSMUSG00000093916, Rpl36a, Gla, Hnrnph2, Tceal8, Morc4, Vcf2, Pfkfb1, Ribc1, Smc1a, Sat1, Pdha1, Txlng, Ctps2, S100g,
Siah1b, Fancb, Mospd2, Rab9, Gm15261
